# Ccar1 (cell division cycle and apoptosis regulator 1)

Organism: Mus musculus
Source: ChIP-Atlas target genes
Method: ChIP-seq peaks within 1 kb of the transcription start site, averaged over public experiments; at most 1,000 genes are listed

Genes ranked by mean peak score (13):
Asmt Oasl1 Taf15 Mia2 Iqch Aagab Por Prdm10 Flcn Abhd16a Srxn1 Ar Ppme1
